microRNA set: Prdx3
Species: Mus musculus
Database: miEAA, miRTarBase mature

microRNAs (2):
mmu-miR-340-5p, mmu-miR-875-5p
